Organism: Homo sapiens
Source: miEAA, miRPathDB GO Molecular function mature

microRNAs (1):
hsa-miR-26a-5p

microRNA set: RNA uridylyltransferase activity
